U1 snRNP binding (GO:1990446)
Homo sapiens, miEAA, GO Annotations indirect mature

microRNAs (164):
hsa-miR-10a-5p, hsa-miR-7158-3p, hsa-miR-4513, hsa-miR-34b-5p, hsa-let-7g-3p, hsa-miR-1825, hsa-miR-4457, hsa-miR-198, hsa-miR-575, hsa-miR-7150, hsa-miR-3611, hsa-miR-6807-5p, hsa-miR-4252, hsa-miR-939-3p, hsa-miR-4782-5p, hsa-miR-4661-3p, hsa-miR-6720-5p, hsa-miR-93-5p, hsa-miR-4295, hsa-miR-1277-5p, hsa-miR-516b-5p, hsa-miR-504-3p, hsa-miR-4701-5p, hsa-miR-377-3p, hsa-miR-4439,
hsa-miR-652-5p, hsa-miR-493-5p, hsa-miR-3612, hsa-miR-3663-5p, hsa-miR-5706, hsa-miR-525-5p, hsa-miR-661, hsa-miR-4635, hsa-miR-3616-5p, hsa-miR-143-5p, hsa-miR-4486, hsa-miR-4795-5p, hsa-miR-6821-3p, hsa-miR-7844-5p, hsa-let-7c-3p, hsa-miR-449c-5p, hsa-miR-22-3p, hsa-miR-1207-5p, hsa-miR-6812-3p, hsa-miR-371b-5p, hsa-miR-744-3p, hsa-miR-6840-5p, hsa-miR-5582-5p, hsa-miR-650, hsa-miR-5006-3p,
hsa-miR-152-3p, hsa-miR-10b-5p, hsa-miR-561-3p, hsa-miR-590-3p, hsa-miR-576-3p, hsa-miR-6729-5p, hsa-miR-130b-3p, hsa-miR-324-5p, hsa-miR-190a-3p, hsa-miR-6734-3p, hsa-miR-3679-3p, hsa-miR-766-3p, hsa-miR-5698, hsa-miR-6790-3p, hsa-miR-524-5p, hsa-miR-6849-3p, hsa-miR-301b-3p, hsa-miR-616-5p, hsa-miR-372-5p, hsa-miR-4423-5p, hsa-miR-4755-3p, hsa-miR-6762-5p, hsa-miR-130a-3p, hsa-miR-1-3p, hsa-miR-155-5p,
hsa-miR-6508-3p, hsa-miR-7-5p, hsa-miR-3173-3p, hsa-miR-382-5p, hsa-miR-501-5p, hsa-let-7a-2-3p, hsa-miR-4694-3p, hsa-miR-3135b, hsa-miR-520d-5p, hsa-miR-4698, hsa-miR-3924, hsa-miR-3667-3p, hsa-miR-6768-5p, hsa-miR-128-1-5p, hsa-miR-330-3p, hsa-miR-2116-3p, hsa-miR-6131, hsa-miR-203b-3p, hsa-miR-6741-3p, hsa-miR-6512-3p, hsa-miR-4434, hsa-miR-3666, hsa-miR-3652, hsa-miR-623, hsa-miR-6128,
hsa-miR-5196-3p, hsa-miR-2682-5p, hsa-miR-4446-5p, hsa-miR-6501-5p, hsa-miR-8485, hsa-miR-4695-5p, hsa-miR-4763-3p, hsa-miR-26a-5p, hsa-miR-128-2-5p, hsa-miR-539-5p, hsa-miR-6077, hsa-miR-484, hsa-miR-1827, hsa-miR-4477a, hsa-miR-4676-5p, hsa-miR-138-2-3p, hsa-miR-4435, hsa-miR-6855-3p, hsa-miR-875-3p, hsa-miR-4531, hsa-miR-1299, hsa-miR-6832-3p, hsa-miR-4672, hsa-miR-148b-3p, hsa-miR-369-5p,
hsa-miR-4430, hsa-miR-3136-5p, hsa-miR-4516, hsa-miR-371a-5p, hsa-miR-6499-3p, hsa-miR-6845-5p, hsa-miR-5193, hsa-miR-4755-5p, hsa-miR-454-3p, hsa-miR-4671-3p, hsa-miR-221-3p, hsa-miR-1267, hsa-miR-5703, hsa-miR-1273c, hsa-miR-588, hsa-miR-335-5p, hsa-miR-573, hsa-miR-4736, hsa-miR-4793-3p, hsa-miR-148a-3p, hsa-miR-3675-5p, hsa-miR-122-5p, hsa-miR-5680, hsa-miR-4696, hsa-miR-4432,
hsa-miR-373-5p, hsa-miR-1227-5p, hsa-miR-4649-5p, hsa-miR-5011-5p, hsa-miR-508-5p, hsa-miR-301a-3p, hsa-miR-6857-3p, hsa-miR-6891-5p, hsa-miR-520a-5p, hsa-miR-367-5p, hsa-miR-4738-3p, hsa-miR-548s, hsa-miR-3187-3p, hsa-miR-4638-5p
